BL5618 (DAXX)
Homo sapiens, Harmonizome dataset NURSA Protein Complexes

Set type: protein complex
Association: protein-protein complex associations by identification of protein in complex recovered using IP-MS
Measurement: protein complex by immuno-precipitation followed by mass spectrometry

Genes (117):
TRIM21, IRS2, ACTBL2, RPS19, RAD50, NUCLEOLIN, PARP1, ATRX, API5, TSC1, NUMA1, GATAD2B, CCT4, NAP1L4, HSPA1B, KIF2C, TSC2, RBBP7, MYO1E, RPLP2, UBE2NL, RAD18, IMPDH2, TUBB, HSPA5,
HAGHL, UBTF, HSPA8, TNRC18, HNRNPM, TUBB6, SENP3, DYNLL2, HSP90AA1, HUWE1, AMPD3, MAD1L1, PCBP2, NPM1, HNRNPU, HSPA2, CSNK2B, RPS14, IQGAP1, RPS3, TUBB4B, SNRPA1, ACTG1, PELP1, DDX39A,
NCAPG, GTF2I, EIF4A2, MRE11, RFC4, HSPA6, SMC2, KPNB1, EEF1A2, DAXX, CSNK2A1, CCT2, RPS8, LMNA, PUF60, PRPF19, SEC14L4, PCMT1, SHTN1, USP9X, LAS1L, TBC1D7, TUBB2A, HSPA1L, PCBP1,
PFKP, EEF1A1, HSPB1, DPY30, H2AC7, PDCD10, HNRNPK, H4C1, NOLC1, TUBA1C, HSP90AB1, NCAPD2, SMC4, TOP2A, ACTG2, VIM, PTBP1, IARS1, KIFBP, CCT7, NAP1L1, PPP1CB, CCT8, TUBA3E, CKAP5,
FASN, GCN1, SUMO2, CLASP1, SRP14, MYH11, TRIM28, UBA52, HDAC1, SQSTM1, NDRG1, ARHGAP10, ADPRHL1, USP9Y, KIFC1, YBX1, COPZ1
